# 18542052

Organism: Arabidopsis thaliana
Source: miEAA, miRBase Pubmed precursor

microRNAs (4):
ath-MIR1888a ath-MIR1886 ath-MIR1887 ath-MIR161
